Organism: Homo sapiens
Source: ChEA3 tissue library, pancreas
Content: genes co-expressed with the factor in samples of this tissue

Co-expressed genes (299):
CALCRL, SNX18, MSN, S1PR1, SH2B3, ECSCR, ETS1, PALM2AKAP2, MDFIC, MBD2, HECA, ARHGAP31, GRAP, SNRK, PECAM1, KDR, PDE4B, BICRAL, SAP30L, CREG1, RASSF5, FBXO7, BCL6B, JAZF1, EIF3L,
RPL23AP42, SH3GLB1, SF3A1, ZNF521, IK, ADGRL4, CD93, TANK, ADPRH, CSGALNACT2, PPP1R16B, XYLT1, PRRX1, ITGA4, BMX, EPAS1, UBE2J1, RP11-673E1.3, EIF4E3, CCL4, NR3C1, EDNRB, KLF13, RNF13, SMAP2,
ADORA2BP1, TMEM100, GPR4, JAK1, SEC63, LPL, SLC10A6, ARHGEF6, DCK, LAMA4, ESM1, ADGRF5, RRAGC, GNA14, OSTF1, CLIC2, TATDN2, CASC3, CHSY1, RNF11, OPN1SW, PCDH12, GIMAP6, ZNF148, IGKV2-30,
MXI1, SETD7, RP11-215P8.1, DPT, CYRIA, UBAP1, BMI1, GYPC, SASH1, OPTN, BPGM, MAPKAPK2, MSL2, DCAF12, GIMAP5, DPP8, ZMAT2, SWAP70, JCAD, RNF10, TPT1, ERG, FAM107B, GNG12, SIGLEC22P,
GNB4, SOCS5, PLEKHF2, GNA13, ASXL2, CTD-2007N20.1, BCL2L11, TENT5C, NUS1, C2orf69, MIMS2, PLSCR4, FABP4, HSPA1L, CALCA, GABRG2, CCNY, CDC42SE2, TPRG1L, VSTM4, PITPNA, CYYR1, PPP3R1, FBXL3, AC073621.2,
RAB8B, NCOA5, CCNA1, NKG7, CTR9, ACVR1, PAG1, LDB2, SLU7, MYCT1, PRKCH, APPL1, USP7, SNAP29, RP4-724P12.1, ADIPOR1, LRCH1, ABI3, FYTTD1, ARB2A, SLC7A11, M1AP, SNX9, ARHGEF3, TSR2,
RAB14, NFE2L2, C21orf91, SHOC2, RP11-265G8.3, PTPN9, RNF144B, UMOD, DAZAP2, ELOA, CD5L, HCK, UBE2Q1, RAB5A, EIF3H, RAB6C, HSD11B1, KDM1B, RAPGEF1, NFIL3, ZNF366, EIF4EBP2, GMFG, CNOT6L, MTND1P26,
EDNRA, TRPA1, FABP3P2, GBP5, ATE1, IGHV4-34, ASB7, RP5-972B16.2, ARL8B, CD59, ALDH7A1P3, TRAV13-2, KLF12, CCDC47, RP1-192P9.1, CYSLTR2, ABI1, HNRNPH2, RP11-272G22.2, ASS1P6, GNB1, CX3CR1, CALCOCO2, SRXN1, RPS3AP6,
S100A9, HBB, VAPB, CTDSP2, SEC62, TINF2, TYROBP, PREX1, LILRA1, PPM1A, IGLV2-8, RPL22, RP11-216M21.9, COX5BP1, LRRC18, RP11-451J24.1, CTD-2501O3.2, RP11-672L10.5, RPL5, EVI2B, C1orf115, GIMAP1, RNF19B, RP11-77P16.1, ASS1P5,
SASH3, RP11-729L2.2, PNRC1, RNF20, CUL3, RP11-92C4.4, PGBD4P3, PDGFRB, ZNF501, LCP2, PTP4A2, OR2C3, CSDE1, RASSF2, RP11-758G22.1, GZMB, RPS27, ADAMTS5, GIMAP4, EIF2A, S100A8, FTH1P2, FHL5, PPP6C, VDAC1P2,
MAPK1, FECH, RNF6, COX20P2, SULT1D1P, TRAV25, MSC, AIF1, RPL7AP28, BPIFC, MORF4L1, AC079305.5, RP11-731C17.1, SETD3, ZBTB14, RP11-560G2.2, UTP3, HERPUD2, GIMAP7, DRC2, PPP4R3B, CYFIP2, KLHL2, TAGAP, MTATP6P14,
RP11-166J22.1, CYCSP48, RPS6, ATP6V1E1P1, USP12, NCF2, STC1, CD52, DOCK10, CARD6, MTMR10, FGF2, GIMAP8, P2RY14, DAB2, RAB13, RP11-438O11.1, TBX21, RP11-109P14.8, TMEM174, SLC39A12, VAMP3, PTPRCAP, ZEB2

Transcription factor: HOXD8 (homeobox D8)
